# ZKSCAN1 CH12LX MM9

Organism: Mus musculus (genes given as human orthologs)
Source: ChEA3, ENCODE ChIP-seq library
Content: genes bound by the factor in one ENCODE ChIP-seq experiment

Putative targets (1034):
AACS, ABCF2, ABCG2, ACAA2, ACAD10, ACADS, ACADVL, ACER2, ACSM4, ACTB, ACTR10, ACYP1, ADAM10, ADAM22, ADAMTS10, ADAMTSL5, ADAP1, ADARB1, ADAT2, ADCK1, ADGRA2, ADH5, ADNP, ADO, ADSS1,
AGO2, AHR, AHSA2P, AHSG, AK3, AKAP8L, ALDOA, ALG5, ALKBH2, AMFR, AMMECR1L, ANGPTL6, ANKLE2, ANKRD11, ANKRD17, ANKRD27, ANKRD52, ANXA2, AP1G1, AP1S1, AP4M1, APRT, ARF3, ARHGAP25, ARHGAP27,
ARHGEF10L, ARID1B, ARID2, ARL14EP, ARL5A, ARL8B, ARMCX5, ARPC1A, ASB1, ASB6, ASS1, ASXL2, ATG2A, ATIC, ATP2A3, ATP2C2, ATP5F1D, ATP5MC3, ATPAF1, ATXN1L, ATXN2, ATXN2L, ATXN7L1, ATXN7L3B, AURKB,
AVIL, B3GALT4, B4GALNT2, B4GALT7, BAHD1, BANF1, BAP1, BBC3, BCL2L15, BCR, BICDL2, BID, BIRC5, BIRC6, BLNK, BLOC1S5, BMAL2, BMF, BMPR1A, BOD1L1, BOLA3, BOP1, BRAP, BRCA2, BRD2,
BRI3BP, BTBD19, BTF3L4, BTG2, BTN2A2, BUD13, C12orf57, CALM1, CALM3, CALR3, CAMK2N2, CAPN9, CAPRIN1, CAPZB, CARMIL1, CASS4, CATSPER2, CBARP, CBFA2T2, CCDC124, CCDC137, CCDC6, CCDC71, CCDC71L, CCDC88A,
CCDC88B, CCDC90B, CCDC91, CCL22, CCL25, CCND2, CCND3, CCNE2, CCNG2, CCNK, CCR10, CD24, CD68, CD74, CD84, CDADC1, CDC42EP5, CDCP2, CDHR2, CDK17, CDK2AP1, CDK5R1, CDK6, CDKN2C, CEBPG,
CEL, CEP131, CEP68, CEP85, CERS2, CHCHD4, CHID1, CHMP2A, CHMP7, CHST1, CILK1, CKAP4, CLK3, CLPTM1L, CLSPN, CLTC, CMTM3, CMTM4, CNOT4, CNOT8, COG2, COG7, COPS8, CORIN, COX14,
COX18, COX20, CPNE3, CPQ, CPSF3, CREG1, CRTC1, CRTC2, CRYBA2, CSRNP1, CTNNB1, CTSE, CTU2, CXCR5, CYRIA, CYRIB, D2HGDH, DAP3, DAPK3, DBF4, DCAF5, DCAF6, DCAF8, DDHD1, DDX39A,
DDX51, DEFB130A, DEGS1, DERL3, DGCR8, DGKZ, DHRS13, DHRS7, DHX15, DHX30, DIS3L, DLST, DMXL1, DNAAF2, DNAJB1, DNAJB14, DNAJC1, DNAJC13, DNAJC15, DNAJC19, DNAJC21, DNM1L, DNPEP, DOCK10, DOCK6,
DONSON, DOP1A, DPP7, DRC10, DRC8, DTX2, DTYMK, DUSP3, DUSP4, DUSP7, DVL3, DYNLL1, DYNLT4, DZIP3, E2F2, EBPL, ECH1, EDC4, EDF1, EEF1AKMT2, EGLN1, EHBP1, EHBP1L1, EHMT2, EIF1AD,
EIF4A2, EIF4E, EIF4H, ELAC1, ELAVL1, ELF1, EMC7, EME1, EME2, ENC1, ENPP1, ENTR1, EPC1, EPHX2, EPN1, ERBIN, ERLIN2, ETV6, EXOC2, EXOSC7, EXOSC8, EXTL2, EZH2, FABP1, FAHD2A,
FAM131A, FAM156A, FAM20A, FAM219B, FAM3C, FAM43A, FAM89B, FAS, FASN, FBXO10, FBXO36, FBXO9, FCRLA, FDX2, FDXACB1, FGD3, FGFR1OP2, FHL3, FNDC5, FNTA, FOLR1, FOXJ3, FPGT, FRAT1, FSCN1,
FXR2, FYTTD1, FZD4, GAB2, GABPB2, GABRQ, GALNT1, GALNT14, GALNT6, GATC, GATD1, GCN1, GCSAM, GDI1, GIGYF2, GLO1, GLRX3, GLYR1, GM2A, GNA11, GNA15, GNAT2, GNB1L, GNB2, GNG2,
GNG5, GOLGA1, GOLGA3, GPRASP1, GRK6, GRM2, GSE1, GSTZ1, GTF2A1, GTF2I, GTF2IRD2, GTF3C5, GUF1, GYPC, HACE1, HBP1, HECTD1, HEG1, HERPUD2, HEXIM2, HHEX, HIGD1A, HLCS, HMG20B, HMGXB4,
HNRNPF, HNRNPK, HNRNPM, HNRNPR, HNRNPU, HOMER1, HOXA3, HOXD4, HPCAL1, HSD17B8, HSF1, HSP90AB1, HSPA12B, HSPB9, HSPD1, HSPE1, IBTK, ICAM4, IFI30, IGF1, IGFALS, IL13, IL17RA, IL6, IMPDH1,
ING3, ING5, INHBE, INO80C, INO80D, INPP5F, INTS13, IP6K3, IQCB1, IQCC, IQGAP2, IRAK4, ISG20L2, IST1, ITGA10, ITGA11, ITGAL, ITGAX, ITGB1BP1, ITM2C, ITPK1, ITPKB, JAZF1, JUN, JUND,
KAT2A, KAT6A, KAT8, KATNBL1, KCMF1, KCNK4, KCNN4, KCNQ5, KDELR1, KDM4B, KDM5B, KDM6B, KEAP1, KHDRBS1, KHK, KIF3B, KLB, KLHDC8B, KLHL15, KLHL21, KLHL27, KMT2B, KMT2E, KMT5B, KPNA1,
KPNA3, KRT81, KSR1, LAG3, LAGE3, LAMTOR1, LAMTOR3, LAPTM5, LCK, LDLRAD1, LDLRAD4, LEKR1, LGALS1, LGALS4, LGSN, LINGO3, LIPG, LMLN, LMNB1, LPCAT1, LPIN1, LRCH4, LRFN1, LRP11, LRP6,
LRRC40, LRRIQ3, LSM3, LSM6, LSP1, LY86, LYPLA2, LYRM9, LZIC, MACROH2A1, MALL, MAP2, MAP2K3, MAP2K4, MAP2K6, MAP3K12, MAP4K3, MAPK3, MAPK4, MAPK7, MAPKAPK5, MARCKS, MARK2, MBD1, MBD3,
MCCC1, MCM3AP, MCM7, MCUR1, MDP1, MED13, MED15, MED6, MEF2A, MEF2D, METAP1, METAP2, METTL25B, MEX3B, MFAP4, MFNG, MGMT, MGST3, MIA2, MICAL2, MICU2, MIDN, MIER2, MIER3, MIOS,
MIR130B, MIR135B, MIR155, MIR183, MIR191, MIR301B, MIR326, MIR345, MIR425, MIR9-2, MIR96, MKNK1, MKRN1, MLLT6, MND1, MORF4L1, MPC2, MPRIP, MPZ, MROH2A, MRPL12, MRPL27, MRPL53, MRPL57, MRPS34,
MSH4, MSI2, MSL1, MTA2, MTA3, MTF2, MTFP1, MTIF3, MTMR12, MVB12B, MXD4, MYCBPAP, MYO5A, MZB1, NAA10, NAA15, NAA25, NAA35, NAB2, NADK, NAPEPLD, NAT10, NAXE, NBAS, NBEAL2,
NCAPG2, NCBP2, NCCRP1, NCEH1, NCF4, NCLN, NCOA2, NDE1, NDST2, NDUFAF3, NDUFB8, NEAT1, NECAP1, NECAP2, NEDD1, NEK6, NELFA, NFE2L2, NFIL3, NFKBIE, NFX1, NFXL1, NGLY1, NHLRC3, NIPAL2,
NIPBL, NKD1, NLN, NLRX1, NME3, NMNAT1, NOC4L, NOD2, NODAL, NOP56, NOTCH1, NPNT, NR1D1, NR1H2, NRAS, NRF1, NRP2, NTHL1, NUAK1, NUCLEOLIN, NUDT14, NUDT16L1, NUDT19, NUMBL, NUP133,
NUP153, NUP160, NWD1, OASL, OCIAD2, ODAD4, OGT, OPA1, OPTN, ORMDL1, OSM, OTOGL, OXLD1, OXSM, P2RX3, P2RY6, PAFAH1B1, PATZ1, PBK, PCBP1, PCBP2, PCDH1, PCMT1, PDCD10, PDCL3,
PDF, PDIA3, PDK1, PELI3, PELP1, PEX13, PEX3, PFKFB3, PGS1, PHC1, PHF21B, PHF7, PHIP, PHYKPL, PIGK, PIM3, PIP4P2, PISD, PKP1, PLA2G12A, PLCG2, PLCXD1, PLCXD3, PLEKHB2, PLPP2,
PLPP3, PLXND1, PMEPA1, PMPCA, PMS1, PNPLA3, POFUT4, POLDIP2, POLG2, POLR1A, POM121, POMGNT1, POMP, POMT1, POMT2, POPDC2, POU2AF1, PPCS, PPIA, PPIL4, PPM1A, PPM1M, PPP1CC, PPP2R3A, PPP3CA,
PPP4R1, PRAM1, PRKCD, PRKX, PROSER1, PRPF39, PRPF8, PRR5, PSAP, PSD4, PSMB8, PSME1, PTBP1, PTCD3, PTCH1, PTEN, PTGR2, PTHLH, PTMA, PTOV1, PTPMT1, PTPN11, PTPN6, PTPN9, PTPRS,
PUS10, PUS7L, QSOX2, RAB25, RAB35, RAC1, RAC2, RANBP1, RAP1A, RASGRP4, RASL10A, RASSF2, RASSF4, RASSF7, RB1CC1, RBBP6, RBBP7, RBL1, RBM22, RBM25, RBMXL1, RBPMS, RCOR2, RFFL, RFX2,
RGL2, RGS9BP, RHBDF1, RHOD, RHOF, RMI1, RMND1, RNF103, RNF135, RNF139, RNF14, RNF157, RNF166, RNF44, RNF6, RNLS, RPA3, RPH3A, RPL39L, RPL8, RPP21, RPS10, RPS15A, RPS26, RPTOR,
RRM2, RRP1, RTP4, RUFY2, S100PBP, S1PR2, SAV1, SCAF8, SCAMP2, SCARNA17, SCD5, SCLY, SCN8A, SCP2, SCYL1, SDC3, SDHC, SEC11C, SEC22B, SECISBP2, SECISBP2L, SELPLG, SEM1, SERPINB9, SERPINI1,
SETD2, SETD3, SETD5, SF3B1, SF3B4, SGTB, SH2D3C, SH3BGRL, SH3BGRL3, SH3BP1, SH3GLB1, SH3PXD2A, SH3TC1, SHB, SIPA1, SKA3, SKIL, SLAMF7, SLC10A7, SLC16A1, SLC17A9, SLC19A3, SLC25A20, SLC25A22, SLC25A29,
SLC25A35, SLC25A36, SLC25A40, SLC25A51, SLC26A9, SLC2A6, SLC30A7, SLC35A2, SLC35B2, SLC41A2, SLC43A2, SLC44A2, SLC5A5, SLC67A1, SLC6A7, SLC71A1, SLC7A1, SLC7A10, SLFN5, SLIT1, SLTM, SMARCA4, SMARCE1, SMIM3, SMPD5,
SMU1, SMYD2, SNAPC2, SNAPC5, SNHG7, SNN, SNORA17A, SNORA17B, SNORA68, SNORD110, SNORD2, SNORD99, SNRNP70, SNTB2, SNX12, SNX14, SNX4, SOCS1, SOCS3, SOCS5, SP110, SP140, SPATA1, SPCS2, SPN,
SPRYD3, SPSB2, SQSTM1, SRD5A3, SRSF1, SRSF11, SSBP1, SSC5D, SSR3, SSRP1, ST3GAL4, ST6GAL1, ST6GALNAC4, ST6GALNAC5, STAB1, STARD4, STIL, STK10, STK24, STK31, STX6, SUMF2, SUMO1, SYDE2, SYN3,
SYNRG, SYTL1, TADA1, TAF13, TANGO6, TAOK3, TARBP2, TATDN2, TBC1D1, TBL1X, TBL1XR1, TBPL1, TBX19, TBXA2R, TCF12, TES, TESC, TFAP4, TFG, TGFB1, TGFB3, TGIF2, TGM7, THAP3, THEM4,
THUMPD1, THUMPD3, TIPE2, TKT, TLK2, TMCO4, TMCO6, TMED8, TMEM109, TMEM170B, TMEM176A, TMEM176B, TMEM179B, TMEM229B, TMEM242, TMEM25, TMEM253, TMEM42, TMEM43, TMEM50A, TMEM62, TMEM9B, TMPO, TMT1B, TNFRSF11A,
TNFRSF14, TNFSF10, TNFSF12, TNPO1, TNRC18, TOB2, TOMM20, TOP1, TOP2B, TOR1AIP1, TOR1AIP2, TPCN1, TPI1, TRAM1, TRERF1, TRIAP1, TRIB1, TRIB2, TRIM14, TRIM28, TRIM29, TRIM39, TRIM56, TRIP12, TRMT10C,
TRMT2A, TRNAU1AP, TRNT1, TSC1, TSC2, TSC22D2, TSEN15, TSPAN31, TSPAN32, TTYH2, TUBGCP6, TUSC2, TXNDC12, TXNDC15, TYRO3, TYROBP, TYW5, UBAP2L, UBB, UBC, UBE2D3, UBE2E1, UBE2F, UBE2I, UBE2L3,
UBE2Z, UBN1, UIMC1, ULK2, UNC119, UNC5B, UNC93B1, UNK, UQCC5, URI1, USP16, USP19, USP3, USP35, USP47, USPL1, UTP14A, VAMP8, VCL, VCPKMT, VMA12, VPS33B, VPS37A, VPS37C, VPS51,
WAC, WASF2, WASHC3, WBP4, WDR41, WDR5B, WNT11, WTAP, XPC, XRRA1, YARS1, YARS2, YBEY, YRDC, YTHDF2, ZBED3, ZBTB44, ZBTB7A, ZC3H6, ZC3H7B, ZDHHC17, ZDHHC2, ZDHHC20, ZDHHC3, ZDHHC5,
ZFAT, ZFPM1, ZFX, ZMYM4, ZMYND12, ZMYND19, ZMYND8, ZNHIT2, ZNRF1
